Organism: Homo sapiens
Source: miEAA, NPInter mature

microRNAs (61):
- hsa-miR-3128
- hsa-miR-9-3p
- hsa-miR-1226-3p
- hsa-miR-488-3p
- hsa-miR-19a-3p
- hsa-miR-454-3p
- hsa-miR-603
- hsa-miR-578
- hsa-miR-4316
- hsa-miR-548a-3p
- hsa-miR-1243
- hsa-miR-502-3p
- hsa-miR-330-3p
- hsa-miR-1294
- hsa-miR-1304-5p
- hsa-miR-301b-3p
- hsa-miR-524-3p
- hsa-miR-429
- hsa-miR-1290
- hsa-miR-548o-3p
- hsa-miR-4295
- hsa-miR-548g-3p
- hsa-miR-3152-3p
- hsa-miR-548f-3p
- hsa-miR-340-3p
- hsa-miR-1287-5p
- hsa-miR-122-3p
- hsa-miR-485-3p
- hsa-miR-575
- hsa-miR-509-3-5p
- hsa-miR-3167
- hsa-miR-200c-3p
- hsa-miR-4318
- hsa-miR-762
- hsa-miR-4255
- hsa-miR-3130-3p
- hsa-miR-3126-3p
- hsa-miR-548e-3p
- hsa-miR-200b-3p
- hsa-miR-509-3p
- hsa-miR-19b-1-5p
- hsa-miR-335-3p
- hsa-miR-501-3p
- hsa-miR-3121-3p
- hsa-miR-192-3p
- hsa-miR-4303
- hsa-miR-139-3p
- hsa-miR-1299
- hsa-miR-619-3p
- hsa-miR-301a-3p
- hsa-miR-876-3p
- hsa-miR-548p
- hsa-miR-892a
- hsa-miR-130a-3p
- hsa-miR-298
- hsa-miR-570-3p
- hsa-miR-609
- hsa-miR-1323
- hsa-miR-648
- hsa-miR-130b-3p
- hsa-miR-548x-3p

microRNA set: SNX3
